# mammary gland epithelial cell proliferation

Organism: Homo sapiens
Source: miEAA, miRPathDB GO Biological process mature

microRNAs (15):
- hsa-miR-101-3p
- hsa-miR-146a-5p
- hsa-miR-183-5p
- hsa-miR-18a-5p
- hsa-miR-199a-3p
- hsa-miR-200a-3p
- hsa-miR-206
- hsa-miR-26a-5p
- hsa-miR-29a-3p
- hsa-miR-34a-5p
- hsa-miR-4761-3p
- hsa-miR-5003-5p
- hsa-miR-550a-3p
- hsa-miR-668-3p
- hsa-miR-96-5p
